Gene list: ZMIZ1-AS1
Species: Homo sapiens
Database: Enrichr library lncHUB lncRNA Co-Expression
Set type: genes whose expression correlates most with the named gene across public RNA-seq samples
Resource: https://amp.pharm.mssm.edu/lnchub/

Genes (100):
- CLIP4 (CAP-Gly domain containing linker protein family member 4)
- CITED1 (Cbp/p300 interacting transactivator with ED-rich tail 1)
- MIEF2 (mitochondrial elongation factor 2)
- CTNNAL1 (catenin alpha like 1)
- FAM47E (family with sequence similarity 47 member E)
- ZNF10 (zinc finger protein 10)
- BMAL1 (basic helix-loop-helix ARNT like 1)
- PHF1 (PHD finger protein 1)
- SNX1 (sorting nexin 1)
- NPM2 (nucleophosmin/nucleoplasmin 2)
- NHSL2 (NHS like 2)
- P4HTM (prolyl 4-hydroxylase, transmembrane)
- LCN12 (lipocalin 12)
- DRC4 (dynein regulatory complex subunit 4)
- CSPG4 (chondroitin sulfate proteoglycan 4)
- ZNF540 (zinc finger protein 540)
- WDR86 (WD repeat domain 86)
- TTC8 (tetratricopeptide repeat domain 8)
- IZUMO3 (IZUMO family member 3)
- ECRG4 (ECRG4 augurin precursor)
- MGAT4C (MGAT4 family member C)
- DCSTAMP (dendrocyte expressed seven transmembrane protein)
- CFAP36 (cilia and flagella associated protein 36)
- RAPGEF3 (Rap guanine nucleotide exchange factor 3)
- FBXO22 (F-box protein 22)
- CIRBP (cold inducible RNA binding protein)
- ISCU (iron-sulfur cluster assembly enzyme)
- VSTM4 (V-set and transmembrane domain containing 4)
- S100A5 (S100 calcium binding protein A5)
- S100A13 (S100 calcium binding protein A13)
- CRELD1 (CRELD disulfide isomerase 1)
- DNAJB12 (DnaJ heat shock protein family (Hsp40) member B12)
- NOD1 (nucleotide binding oligomerization domain containing 1)
- LIF (LIF interleukin 6 family cytokine)
- ECE1 (endothelin converting enzyme 1)
- SNUPN (snurportin 1)
- UQCC5 (ubiquinol-cytochrome c reductase complex assembly factor 5)
- MUC15 (mucin 15, cell surface associated)
- SLC25A29 (solute carrier family 25 member 29)
- TMED4 (transmembrane p24 trafficking protein 4)
- FAM241B (family with sequence similarity 241 member B)
- TSHR (thyroid stimulating hormone receptor)
- OR5AK2 (olfactory receptor family 5 subfamily AK member 2)
- OBSL1 (obscurin like cytoskeletal adaptor 1)
- PDLIM4 (PDZ and LIM domain 4)
- PIN4 (peptidylprolyl cis/trans isomerase, NIMA-interacting 4)
- ARMCX2 (armadillo repeat containing X-linked 2)
- CTSB (cathepsin B)
- GNPTG (N-acetylglucosamine-1-phosphate transferase subunit gamma)
- PTPN9 (protein tyrosine phosphatase non-receptor type 9)
- FBXL9P (F-box and leucine rich repeat protein 9, pseudogene)
- DPP7 (dipeptidyl peptidase 7)
- TPCN1 (two pore segment channel 1)
- SERGEF (secretion regulating guanine nucleotide exchange factor)
- LYRM9 (LYR motif containing 9)
- DAPK2 (death associated protein kinase 2)
- NPC2 (NPC intracellular cholesterol transporter 2)
- ARMCX6 (armadillo repeat containing X-linked 6)
- ITGB3 (integrin subunit beta 3)
- WBP1 (WW domain binding protein 1)
- LONRF2 (LON peptidase N-terminal domain and ring finger 2)
- MTERF2 (mitochondrial transcription termination factor 2)
- LTBP3 (latent transforming growth factor beta binding protein 3)
- BHLHE41 (basic helix-loop-helix family member e41)
- TBC1D21 (TBC1 domain family member 21)
- BBIP1 (BBSome interacting protein 1)
- ZFYVE27 (zinc finger FYVE-type containing 27)
- BEX2 (brain expressed X-linked 2)
- PDZD7 (PDZ domain containing 7)
- SLC17A5 (solute carrier family 17 member 5)
- TXNDC15 (thioredoxin domain containing 15)
- RTL5 (retrotransposon Gag like 5)
- PNPLA7 (patatin like domain 7, lysophospholipase)
- ZNF76 (zinc finger protein 76)
- NME3 (NME/NM23 nucleoside diphosphate kinase 3)
- ZNF19 (zinc finger protein 19)
- NAB2 (NGFI-A binding protein 2)
- SYF2 (SYF2 pre-mRNA splicing factor)
- FSCN2 (fascin actin-bundling protein 2, retinal)
- RGL3 (ral guanine nucleotide dissociation stimulator like 3)
- TCERG1L (transcription elongation regulator 1 like)
- EPOR (erythropoietin receptor)
- TLE5 (TLE family member 5, transcriptional modulator)
- ZMIZ1 (zinc finger MIZ-type containing 1)
- SPACA6 (sperm acrosome associated 6)
- PAX8 (paired box 8)
- TG (thyroglobulin)
- LZTS2 (leucine zipper tumor suppressor 2)
- ARMCX3 (armadillo repeat containing X-linked 3)
- SLC26A11 (solute carrier family 26 member 11)
- CRYGN (crystallin gamma N)
- TRAF1 (TNF receptor associated factor 1)
- ZBTB22 (zinc finger and BTB domain containing 22)
- UBXN6 (UBX domain protein 6)
- INO80B-WBP1 (INO80B-WBP1 readthrough (NMD candidate))
- PIGB (phosphatidylinositol glycan anchor biosynthesis class B)
- RHBDD2 (rhomboid domain containing 2)
- DBP (D-box binding PAR bZIP transcription factor)
- MXRA7 (matrix remodeling associated 7)
- BTBD19 (BTB domain containing 19)
